# C10orf10

Organism: Homo sapiens
Source: miEAA, miRTarBase mature

microRNAs (20):
hsa-miR-7158-5p, hsa-miR-3183, hsa-miR-4723-3p, hsa-miR-6792-3p, hsa-miR-141-5p, hsa-miR-4267, hsa-miR-5193, hsa-miR-6817-3p, hsa-miR-483-3p, hsa-miR-660-3p, hsa-miR-4691-5p, hsa-miR-6845-3p, hsa-miR-335-5p, hsa-miR-7111-3p, hsa-miR-7110-3p, hsa-miR-6873-3p, hsa-miR-4279, hsa-miR-6749-3p, hsa-miR-361-3p, hsa-miR-6769b-3p
